# Vitiligo

Organism: Homo sapiens
Source: Harmonizome dataset DisGeNET Gene-Disease Associations
Set type: disease
Association: gene-disease associations curated from genetic association studies
Measurement: genetic association by data aggregation from genome-wide association and other genetic association studies

A disorder consisting of areas of macular depigmentation, commonly on extensor aspects of extremities, on the face or neck, and in skin folds. Age of onset is often in young adulthood and the condition tends to progress gradually with lesions enlarging and extending until a quiescent state is reached. (Experimental Factor Ontology, EFO_0004208)

Genes (369):
BCL2, HLA-DRB3, ACP5, CXCR3, PIK3CG, APOE, MT-CO2, GTF2H4, LRR1, CXCR5, SP1, IFIH1, ISYNA1, TNXB, LPP, IL20, ERCC1, RPGRIP1L, PLCG2, VDR, SOX10, RMDN1, IL6, NLE1, POGZ,
OPRM1, VEGFA, DECR1, GPX1, MCHR1, PDGFRA, CPVL, NAIP, IRF4, IL19, SPMIP7, FASLG, HERC2, C1GALT1C1, IFNLR1, CRH, GATA3, CP, CD69, CBFA2T3, SLC29A3, CAT, MC1R, CD274, SMOC2,
RANBP2, RMDN2, STRN3, CCR6, GSTP1, AHSA1, MBL2, TXNDC5, DEF8, SH2B3, ABCB6, FARP2, LTA, FLI1, MLANA, HLA-F, SH2B2, ZMIZ1, DCLRE1C, TRAF2, FOXD3, CALR3, ICAM1, AIMP2, DKK1,
CIITA, FOXP1, SLC1A2, AQP3, TSBP1, GLI1, ELN, APEX1, CD4, PLCB3, RALY, FANCA, MAOB, MUCL3, TICAM1, TRPM2, PPBP, DDX39B, TRIM31, TYR, AGPAT1, KLRC1, NXF1, PPARD, HPGDS,
HLA-DRB1, HLA-B, TOB2, NRG1, ABO, SIRT3, NEU1, IFNG, PPARGC1B, NUDT10, PRDX2, CANX, CXCL16, POMC, TYRP1, IL1RAPL1, MDM2, MTHFR, IKZF4, POU5F1, CTLA4, HGF, EGFL8, MAPK1, CXCL8,
RPS6KB1, CTNNB1, USO1, RNF19A, HCG22, ZNF410, CEP43, SLC18A2, MYCBP2, UBE2E2, CCL20, CCL5, IFNB1, TRPM1, CXCL11, HMOX1, CRK, NLN, HLA-DQA1, TGFBR2, IL17F, HLA-C, IL2RB, TNF, PTGS2,
BCHE, TNFRSF11A, IL1B, FBXO11, CALR, RERE, QPCT, SYBU, HLA-DOA, S100A1, KIDINS220, COMT, MYG1, PIK3R1, PSMB9, CXCR6, ITGAE, ACE, CXCL12, GABPA, BACH2, RAB5C, GCH1, RNASET2, JAK1,
PSMB10, PPP4R3B, TEF, HLA-A, LMNA, PAH, CLEC11A, MIF, IL10, SUMO1, NLRP1, IL1A, GDF15, SLCO6A1, ATXN2, VIT, XRCC1, TRIM26, SOD1, FADS1, PIK3CA, CASP7, IL20RB, MBD1, HSPA1A,
NFE2, IFNL3, SAFB, HAVCR2, TLR2, TSLP, SLC44A4, IL22RA2, HLA-DQA2, MSRB2, MAP2K7, BRAF, FGF2, SOAT1, TLR3, PIK3CB, ATN1, BTNL2, NOTCH4, EDN1, ASIP, TG, ARID5B, CDX2, HLA-DQB1,
PDLIM7, ALB, G6PD, DEFB1, IL4, CCDC88A, IFNA13, CARD14, CCHCR1, LGI3, ESR1, CRHR1, IFNAR1, KIT, PGP, QDPR, ACHE, NQO1, IL17B, SLC16A12, HSPA4, SLA, NR1H2, IL24, PMEL,
SOD2, DDR1, PYDC1, TRIM15, SOD3, TBP, LINC02210-CRHR1, HSPA1B, POLDIP2, FADS2, GSTM2, ATAT1, IFNE, PSMB8, PTPRC, ABR, IL2, C1QTNF6, CXCL10, IFNA1, FGFR2, NLRP3, ADRB2, DSTYK, PIK3CD,
PARP1, ALOX15, FOXP3, PRDX5, PGD, BCL2L12, CD40, IL26, NFE2L2, PRL, PARP12, AHR, MPO, IL15, RTL1, IL23A, CD80, HLA-E, MTRR, NR1H3, IDO1, MITF, SEC14L2, PPP3CA, C4BPA,
PRDX6, DCT, HLA-G, IL2RA, DDX6, PTPN22, GRAP2, IGF1, S100B, PPT2, CD44, SFTA2, CCN3, RMDN3, HMGB1, NPY, PPARG, ROS1, FAS, PDCD1, TP53, XBP1, STAT4, AIRE, GSTK1,
TNC, TAP1, HLA-DPB1, PDGFRB, TGFB1, CSF2, IRF3, KLK3, CYP21A2, CXCR4, HLA-DRB4, TRPC1, IL17A, MAPK14, MSRA, IL20RA, CDK5RAP1, UBASH3A, NOS2, KITLG, MMRN1, SLC67A1, GSTT1, NEK6, GZMB,
SH2D1A, CBR1, IL1RN, RBM45, CCR5, ALOX12, CLNK, GSTM1, PRSS1, IL22, TH, MBD3, PRNP, TLR4, FLNB, CDH1, FOXO3, RNF5, OPN4

Link: https://www.disgenet.org/browser/0/1/0/C0858681
